Organism: Homo sapiens
Source: Harmonizome dataset NURSA Protein Complexes
Set type: protein complex
Association: protein-protein complex associations by identification of protein in complex recovered using IP-MS
Measurement: protein complex by immuno-precipitation followed by mass spectrometry

Genes (78):
- SMARCC2 (SWI/SNF related BAF chromatin remodeling complex subunit C2)
- BACH1 (BTB domain and CNC homolog 1)
- SVOPL (SVOP like)
- TUBA1B (tubulin alpha 1b)
- HSPA5 (heat shock protein family A (Hsp70) member 5)
- GOLGA1 (golgin A1)
- ACACA (acetyl-CoA carboxylase alpha)
- TFCP2 (transcription factor CP2)
- ZNF654 (zinc finger protein 654)
- CDAN1 (codanin 1)
- CYFIP1 (cytoplasmic FMR1 interacting protein 1)
- KDM3A (lysine demethylase 3A)
- ITGAX (integrin subunit alpha X)
- VIM (vimentin)
- ALKBH5 (alkB homolog 5, RNA demethylase)
- ARMC7 (armadillo repeat containing 7)
- ACTG1 (actin gamma 1)
- DDX1 (DEAD-box helicase 1)
- RPS3 (ribosomal protein S3)
- ARHGEF18 (Rho/Rac guanine nucleotide exchange factor 18)
- SLAIN2 (SLAIN family member 2)
- NOTCH3 (notch receptor 3)
- TUBB (tubulin beta class I)
- PCBP1 (poly(rC) binding protein 1)
- HNRNPM (heterogeneous nuclear ribonucleoprotein M)
- DDX17 (DEAD-box helicase 17)
- TSLIG3B (tRNA splicing ligase complex subunit 3B)
- HSP90AA1 (heat shock protein 90 alpha family class A member 1)
- TFCP2L1 (transcription factor CP2 like 1)
- DDX5 (DEAD-box helicase 5)
- NDUFAB1 (NADH:ubiquinone oxidoreductase subunit AB1)
- LMNA (lamin A/C)
- HSPA1B (heat shock protein family A (Hsp70) member 1B)
- EXOSC9 (exosome component 9)
- RPLP0 (ribosomal protein lateral stalk subunit P0)
- TUBB6 (tubulin beta 6 class V)
- CBX5 (chromobox 5)
- TUBA3E (tubulin alpha 3e)
- EPM2A (EPM2A glucan phosphatase, laforin)
- TUBB4B (tubulin beta 4B class IVb)
- RESF1 (retroelement silencing factor 1)
- RTCB (RNA 2',3'-cyclic phosphate and 5'-OH ligase)
- C15orf61 (chromosome 15 open reading frame 61)
- SPACA7 (sperm acrosome associated 7)
- C4B (complement C4B (Chido/Rodgers blood group))
- CDIN1 (CDAN1 interacting nuclease 1)
- HSPA2 (heat shock protein family A (Hsp70) member 2)
- DCD (dermcidin)
- LYRM2 (LYR motif containing 2)
- EXOSC6 (exosome component 6)
- HSPA1L (heat shock protein family A (Hsp70) member 1 like)
- H4C1 (H4 clustered histone 1)
- TOP2A (DNA topoisomerase II alpha)
- KDM3B (lysine demethylase 3B)
- RPL10A (ribosomal protein L10a)
- HSPA6 (heat shock protein family A (Hsp70) member 6)
- RFC2 (replication factor C subunit 2)
- EEF1A2 (eukaryotic translation elongation factor 1 alpha 2)
- TUBB2A (tubulin beta 2A class IIa)
- UBA52 (ubiquitin A-52 residue ribosomal protein fusion product 1)
- NUMA1 (nuclear mitotic apparatus protein 1)
- ACTG2 (actin gamma 2, smooth muscle)
- ASF1A (anti-silencing function 1A histone chaperone)
- EXOSC10 (exosome component 10)
- TOP2B (DNA topoisomerase II beta)
- SNX25 (sorting nexin 25)
- HOMER3 (homer scaffold protein 3)
- EMSY (EMSY transcriptional repressor, BRCA2 interacting)
- UBP1 (upstream binding protein 1)
- HRNR (hornerin)
- NES (nestin)
- PYCR1 (pyrroline-5-carboxylate reductase 1)
- HSPA8 (heat shock protein family A (Hsp70) member 8)
- PRDX2 (peroxiredoxin 2)
- U2AF1 (U2 small nuclear RNA auxiliary factor 1)
- HSPA9 (heat shock protein family A (Hsp70) member 9)
- SCAI (suppressor of cancer cell invasion)
- ASF1B (anti-silencing function 1B histone chaperone)

Gene list: BL3821 (KDM3B)
